microRNA set: Mpp2
Species: Mus musculus
Database: miEAA, miRTarBase mature

microRNAs (3):
- mmu-miR-190a-5p
- mmu-miR-329-3p
- mmu-miR-362-3p
